amelogenesis imperfecta type 1A
Xenopus laevis, Alliance of Genome Resources disease annotations

An amelogenesis imperfecta that has material basis in heterozygous mutation in the beta-3 laminin gene (LAMB3) on chromosome 1q32.

Identifier: DOID:0110054
Synonyms: AI1A; AMELOGENESIS IMPERFECTA, HYPOPLASTIC TYPE IA; amelogenesis imperfecta, local hypoplastic form; AMELOGENESIS IMPERFECTA, TYPE IA; generalized microdontia; Hypoplastic type amelogenesis imperfecta
Parent terms: is a autosomal dominant disease; is a amelogenesis imperfecta
Evidence codes: IEA electronic annotation

Associated genes (1):
- lamb3.S (laminin subunit beta 3 S homeolog): implicated via orthology, IEA based on LAMB3 (Hsa)
